# NADPH binding

Organism: Bos taurus
Source: Gene Ontology annotations
Aspect: molecular function
Evidence codes: IBA biological aspect of ancestor; IEA electronic annotation; ISS sequence or structural similarity

Binding to the reduced form, NADPH, of nicotinamide-adenine dinucleotide phosphate, a coenzyme involved in many redox and biosynthetic reactions.

Genes annotated directly (5):
- CRYZ (crystallin zeta): enables, IBA; IEA
- CYBB (cytochrome b-245 beta chain): enables, ISS; IEA
- KCNAB1 (potassium voltage-gated channel subfamily A regulatory beta subunit 1): enables, ISS
- KDSR (3-ketodihydrosphingosine reductase): enables, ISS
- QDPR (quinoid dihydropteridine reductase): enables, IBA

Genes annotated directly: enables, IEA (6):
CBR4, DUOX1, DUS2, HMGCR, LBR, MTRR

Identifier: GO:0070402
Synonyms: NADP (reduced) binding; reduced NADP binding; reduced nicotinamide adenine dinucleotide phosphate binding
Parent terms: is a anion binding; is a NADP binding
